Organism: Homo sapiens
Source: MSigDB 2026.2.Hs, GO biological process

Members (5):
- ALOX12 (arachidonate 12-lipoxygenase, 12S type)
- ALOX15 (arachidonate 15-lipoxygenase)
- ALOX15B (arachidonate 15-lipoxygenase type B)
- ALOX5 (arachidonate 5-lipoxygenase)
- HPGD (15-hydroxyprostaglandin dehydrogenase)

Set: GOBP_LIPOXIN_BIOSYNTHETIC_PROCESS
lipoxin biosynthetic process
Exact source: GO:2001301
